Organism: Homo sapiens
Source: Enrichr library Rare Diseases AutoRIF ARCHS4 Predictions
Set type: genes associated with a disease
Resource: https://amp.pharm.mssm.edu/geneshot/

Genes (200):
ABL1, ACIN1, ACTN1, ACTN4, AGRN, AJUBA, AKT1, AKT1S1, AMOTL1, ANKRD52, ANO6, AP3D1, APP, ARHGAP35, ARHGEF17, ATN1, ATP2A2, ATRN, BAG6, BCAR1, BCL9L, BLTP2, BOK, CARM1, CDC42BPB,
CDC42EP1, CENPB, CEP170B, CHD4, CHPF, CLIC4, CLUH, CNOT1, CNOT12, COL18A1, CTNNA1, CTNND1, CYFIP1, DAB2IP, DAG1, DDB1, DOCK1, DSP, DVL3, DYNC1H1, EIF3B, EIF4G1, EPB41L2, EPHB4, ERF,
EXT1, FAM168B, FBXL19, FGFRL1, FKBP10, FLNB, FUBP3, GALNT2, GANAB, GBF1, GCN1, GIPC1, GPC1, GPR107, GTF3C1, HCFC1, HDGF, HDLBP, HNRNPL, HNRNPUL1, HUWE1, HYOU1, ICMT, ILF3, INCENP,
INF2, INPPL1, INTS1, IPO7, IRS1, ITGB5, JUP, KDM5C, KHSRP, KIF13A, KIF1C, KIRREL1, KPNB1, LAMA5, LAMB1, LAMB2, LAMC1, LARP1, LMNA, LMNB2, LRP5, LRRC59, LZTS2, MAP4, MGAT4B,
MINK1, MLEC, MOGS, MPRIP, MYH9, MYO1B, MYO1C, MYOF, NACC1, NCOR2, NDST1, NECTIN2, NFE2L1, NHSL3, NIBAN2, NID1, NOMO1, NOP9, P4HB, PCNX3, PDIA4, PHRF1, PIP5K1A, PKM, PLCB3,
PLCG1, PLXNA1, PLXNB2, PRKCSH, PRPF8, PRRC2A, PRRC2B, PTBP1, PTK7, PTPN11, PTPRF, PTPRK, PXDN, RAB11FIP5, RAD23B, RAI1, RANGAP1, RARG, RHBDF1, RRBP1, SACK1H, SCAF1, SCRIB, SDC1, SEC16A,
SEC61A1, SELENON, SEPTIN10, SERPINH1, SH3BP4, SH3PXD2A, SH3PXD2B, SHC1, SKI, SLC12A4, SLC1A5, SLC39A14, SLC39A7, SLC4A2, SLC7A1, SMG5, SNX33, SPTBN1, SREBF2, STRN4, SUPT6H, SURF4, TAOK2, TCF20, TEAD1,
TEAD2, TEAD3, TJP1, TJP2, TM9SF3, TM9SF4, TMEM63B, TPM4, TRAF7, TRIM28, TRIO, TRIP12, TRRAP, TSPAN9, U2AF2, UBA1, UBFD1, UBR4, UPF1, VAV2, VCL, WWC2, YAP1, ZC3H7B, ZDHHC5

Set: Dominant cleft palate
